B cell receptor signaling pathway
Mus musculus, Gene Ontology annotations

The series of molecular signals initiated by the cross-linking of an antigen receptor on a B cell.

Identifier: GO:0050853
Synonyms: B cell receptor signalling pathway; B lymphocyte receptor signaling pathway; B lymphocyte receptor signalling pathway; B-cell receptor signaling pathway; B-cell receptor signalling pathway; B-lymphocyte receptor signaling pathway
Parent terms: is a antigen receptor-mediated signaling pathway
Child terms with annotated genes: B cell receptor apoptotic signaling pathway (2)
Aspect: biological process
Evidence codes: IBA biological aspect of ancestor; IDA direct assay; IEA electronic annotation; IGI genetic interaction; IMP mutant phenotype; ISO sequence orthology; ISS sequence or structural similarity

Genes annotated directly (34):
- Mef2c (myocyte enhancer factor 2C): involved in, IMP PMID:18955699
- Nfkb1 (nuclear factor of kappa light polypeptide gene enhancer in B cells 1, p105): involved in, IDA PMID:17367755
- Nckap1l (NCK associated protein 1 like): involved in, ISS; IEA; ISO
- Ptpn6 (protein tyrosine phosphatase, non-receptor type 6): acts upstream of or within, IGI with Fcrl5 (occurs in B cell) PMID:23509253; IMP (occurs in B cell) PMID:9254656
- Grb2 (growth factor receptor bound protein 2): involved in, IDA PMID:9199344
- Ighm (immunoglobulin heavy constant mu): acts upstream of or within, IDA PMID:1373499; IDA (occurs in B cell) PMID:7499277; IDA PMID:8626447; IDA (occurs in B cell) PMID:9254656
- Btk (Bruton agammaglobulinemia tyrosine kinase): involved in, IBA; IEA; ISO
- Plcg2 (phospholipase C, gamma 2): involved in, IMP PMID:10925250; IEA; ISO
- Bcar1 (breast cancer anti-estrogen resistance 1): involved in, ISS; ISO
- Ighe (Immunoglobulin heavy constant epsilon): involved in, ISO
- Sos1 (SOS Ras/Rac guanine nucleotide exchange factor 1): involved in, IGI with Sos2 PMID:24043312
- Tec (tec protein tyrosine kinase): involved in, IBA; ISO
- Lyn (Lyn proto-oncogene, Src family tyrosine kinase): acts upstream of or within, IGI with Fcrl5 (occurs in B cell) PMID:23509253; IDA (occurs in B cell) PMID:7499277
- Lime1 (Lck interacting transmembrane adaptor 1): acts upstream of or within, IDA PMID:16249387 | involved in, IEA; IBA
- Klhl6 (kelch-like 6): involved in, IMP PMID:16166635; IEA
- Cd79b (CD79B antigen): acts upstream of or within, IDA PMID:1373499; IDA (occurs in B cell) PMID:8626447 | involved in, IDA PMID:8626447; IBA
- Sh2b2 (SH2B adaptor protein 2): involved in, IBA; IEA; ISO
- Blnk (B cell linker): involved in, IBA; IEA; ISO
- Syk (spleen tyrosine kinase): acts upstream of or within, IDA (occurs in B cell) PMID:7499277; IDA PMID:8626447 | involved in, IDA PMID:9199344; IBA; IEA; ISO
- Nfkbia (nuclear factor of kappa light polypeptide gene enhancer in B cells inhibitor, alpha): involved in, IDA PMID:17367755
- Cd19 (CD19 antigen): acts upstream of or within, IDA (occurs in B cell) PMID:9254656 | involved in, IMP PMID:23499492; IBA
- Nfkbiz (nuclear factor of kappa light polypeptide gene enhancer in B cells inhibitor, zeta): involved in, IDA PMID:17367755
- Nfam1 (Nfat activating molecule with ITAM motif 1): acts upstream of or within, IDA PMID:15143214 | involved in, IMP (part of B cell differentiation) PMID:15143214; IBA
- Ptprc (protein tyrosine phosphatase receptor type C): acts upstream of or within, IMP (occurs in B cell) PMID:7499277; IMP PMID:9254656 | involved in, IMP PMID:8692271
- Itk (IL2 inducible T cell kinase): involved in, IBA
- Bmx (BMX non-receptor tyrosine kinase): involved in, IBA
- Abl1 (Abl proto-oncogene 1, non-receptor tyrosine kinase): acts upstream of or within, IMP (occurs in spleen) PMID:11120811; IMP PMID:19228876
- Shc1 (src homology 2 domain-containing transforming protein C1): involved in, IDA PMID:9199344
- Mapk1 (mitogen-activated protein kinase 1): acts upstream of or within, IDA (occurs in B cell) PMID:9254656
- Prkcb (protein kinase C, beta): involved in, IMP PMID:12118249
- Ctla4 (cytotoxic T-lymphocyte-associated protein 4): involved in, IBA; ISO
- Lck (lck proto-oncogene, Src family tyrosine kinase): acts upstream of or within, IDA (occurs in B cell) PMID:7499277 | involved in, IBA
- Lat2 (linker for activation of T cells family, member 2): involved in, IBA; IEA; ISO; ISS PMID:12514734
- Cd79a (CD79A antigen (immunoglobulin-associated alpha)): acts upstream of or within, IDA PMID:1373499; IDA (occurs in B cell) PMID:8626447 | involved in, IDA PMID:1439759; IDA PMID:8626447; IBA

Genes annotated directly: involved in, IEA; ISO (8):
Bcl2, Blk, Cd38, Ms4a1, Nfatc2, Plekha1, Rftn1, Vav3

Further genes annotated to more specific terms (1):
- Bax (BCL2-associated X protein)
